GO term: regulation of myoblast fusion
Species: Canis lupus familiaris
Database: Gene Ontology annotations
Description: Any process that modulates the frequency, rate or extent of myoblast fusion.
Identifier: GO:1901739
Parent terms: is a regulation of syncytium formation by plasma membrane fusion
Regulates: regulates myoblast fusion
Child terms with annotated genes: negative regulation of myoblast fusion (2); positive regulation of myoblast fusion (4)
Aspect: biological process
Evidence codes: IBA biological aspect of ancestor; IEA electronic annotation

Genes annotated directly (2):
- MYOG (myogenin): involved in, IEA
- PLEKHO1 (pleckstrin homology domain containing O1): involved in, IBA; IEA

Further genes annotated to more specific terms (6):
ADGRB1, CFLAR, EHD1, MAPK14, MYOD1, TMEM182
